RCHACV
Homo sapiens, Harmonizome dataset CCLE Cell Line Gene Mutation Profiles

Set type: cell line
Association: gene-cell line associations by mutation of gene in cell line
Measurement: gene mutation by hybrid capture sequencing

Genes (162):
AAK1 ABI1 ACVR1B ADAM17 ADAM28 ADGRG4 AKAP12 AKAP4 ALPK1 ALPK2 ALPK3 BAX BIK BLNK CACNA1F CAMKK2 CARD10 CDC42BPG CDH2 CHD1 CHEK2 CLTCL1 CNTN1 CNTN6 COQ8A
CSNK1A1L CSPP1 CTBP2 CYFIP1 CYP19A1 DCLK1 DDB2 DOCK3 DRD2 DST ECM1 ELL EPHA6 EPHB3 ETV1 F8 FASN FBN1 FGF1 FGFR2 FGFR4 FLI1 FLNA FLNC FLT1
FLT4 FMN2 FOS GLG1 GLI2 GLI3 GLYATL2 GNAS GRIA3 GRK6 GUCY2D HDAC6 HIPK2 HMGA2 HNF1A HSP90B1 IKBKB ILK INSR ITGB1 ITPR1 ITPR2 JAG1 JUND KPNA5
KRAS KTN1 LHFPL6 LMNA LMTK3 MAF MAML2 MAML3 MAP2K1 MAP3K1 MAP3K14 MAP3K4 MAP4K1 MAPKBP1 MARK3 MAST3 MCM4 MECOM MOK MSH3 MSH6 MTMR11 NCAM1 NCOA3 NEK6
NIM1K NLRP1 NOTCH1 NPR2 NR1H2 NSD2 NUP214 NUP98 OBSCN OLFM4 PDK1 PLD1 POU5F1B PPARA PPARD PPARGC1A PPM1E PPP3R2 PRDM16 PRKCA PRKCH PRKDC PTK2B RBBP8 RECQL4
RIPK3 ROS1 RPS6KA2 RXRA SIK3 SNRK SRC SRPK1 STAR STAT3 STK24 STK31 TAF1L TAL2 TEC TENM1 TESK2 TFEB TG TGFBR2 TIAM1 TIE1 TLE1 TLN1 TLX1
TMPRSS2 TNNI3K TNRC6B TP63 TRIM33 TRPM6 TSSK1B TTN VEGFA VEGFC VRK2 VRK3
